serum response element binding (GO:0010736)
Mus musculus, miEAA, GO Annotations indirect mature

microRNAs (5):
mmu-miR-150-5p, mmu-miR-133a-3p, mmu-miR-124-3p, mmu-miR-125b-1-3p, mmu-miR-1a-3p
